Relations of Homo sapiens CD59 in curated interaction databases, through Pathway Commons

CD59 interacts with ABCE1 (BioGRID) [PMID 25659154]; ANLN (BioGRID) [PMID 31586073]; ATP5F1C (BioGRID) [PMID 33961781]; ATP6AP2 (IntAct/BioGRID) [PMID 26496610]; BMPR1A (BioGRID) [PMID 27684187]; BTF3 (BioGRID) [PMID 33644029]; C8A (BioGRID/HPRD) [PMID 7544344]; C9 (BioGRID/HPRD) [PMID 1377690, 7523406]; CAV1 (IntAct) [PMID 20427317]; CCR1 (BioGRID) [PMID 33961781]; CCR2 (IntAct/BioGRID) [PMID 28298427]; CD2 (HPRD) [PMID 1377404]; CD27 (IntAct/BioGRID) [PMID 26186194, 28514442]; CD8A (BioGRID) [PMID 1377690]; CD9 (HPRD) [PMID 1377690]; CFTR (IntAct/BioGRID) [PMID 17110338, 29924966, 31324722]; CHMP4B (BioGRID) [PMID 31586073]; CHRM4 (IntAct/BioGRID) [PMID 28298427]; CSNK1G1 (IntAct/BioGRID) [PMID 32707033]; CST1 (BioGRID) [PMID 36369321]; CTBP1 (IntAct) [PMID 31041561]; DBN1 (IntAct/BioGRID) [PMID 26496610]; DDX39B (BioGRID) [PMID 27684187]; DHRS3 (BioGRID) [PMID 33961781]; DUSP4 (IntAct/BioGRID) [PMID 31980649].
CD59 interacts with ECT2 (BioGRID) [PMID 31586073]; EGFR (IntAct/BioGRID) [PMID 12577067]; ESR1 (IntAct/BioGRID) [PMID 31527615]; ESR2 (BioGRID) [PMID 29509190]; FAM209A (IntAct/BioGRID) [PMID 32296183]; FLNA (IntAct/BioGRID) [PMID 26496610]; GALK2 (IntAct/BioGRID) [PMID 28514442, 33961781]; GNAI3 (HPRD) [PMID 8650218]; GOLT1B (IntAct/BioGRID) [PMID 26496610]; GRB2 (IntAct/BioGRID) [PMID 12577067]; HASPIN (IntAct/BioGRID) [PMID 32707033]; HDAC4 (BioGRID) [PMID 27684187]; HDAC6 (BioGRID) [PMID 35676659]; HNRNPH1 (BioGRID) [PMID 26760575]; HTT (IntAct) [PMID 17500595, 32814053]; IGFBP1 (IntAct/BioGRID) [PMID 28514442]; ITGA5 (BioGRID) [PMID 33961781]; KIF14 (BioGRID) [PMID 31586073]; KIF20A (BioGRID) [PMID 31586073]; KIF23 (BioGRID) [PMID 31586073]; MAPRE1 (IntAct/BioGRID) [PMID 26496610]; MED9 (BioGRID) [PMID 27684187]; MMAB (BioGRID) [PMID 33961781]; MYC (BioGRID) [PMID 35013218]; NCR1 (BioGRID/HPRD) [PMID 14635045].
CD59 interacts with NCR3 (BioGRID/HPRD) [PMID 14635045]; NUPR1 (BioGRID) [PMID 32780723]; PAN2 (BioGRID) [PMID 23398456]; PARVG (BioGRID) [PMID 33961781]; PDCD2 (BioGRID) [PMID 33961781]; PEBP1 (BioGRID) [PMID 31536960]; PIM3 (IntAct/BioGRID) [PMID 32707033]; PPP1CB (IntAct/BioGRID) [PMID 26496610]; PPP1CC (BioGRID) [PMID 30344098]; PRPH2 (BioGRID) [PMID 33961781]; PTP4A1 (BioGRID) [PMID 33961781]; RABIF (BioGRID) [PMID 33961781]; RAD18 (BioGRID) [PMID 27377895]; RNF138 (BioGRID) [PMID 27684187]; RNF38 (BioGRID) [PMID 35568845]; RNF4 (BioGRID) [PMID 29180619]; RNF6 (BioGRID) [PMID 27684187]; SEPTIN9 (BioGRID) [PMID 30975701]; SIK2 (BioGRID) [PMID 33947818]; SLC13A1 (BioGRID) [PMID 18407958]; SLC6A8 (HPRD) [PMID 12219031]; SMAD4 (IntAct/BioGRID/HPRD) [PMID 15231748]; SOX2 (BioGRID) [PMID 21280222]; SPINK1 (BioGRID) [PMID 33961781]; SQSTM1 (BioGRID) [PMID 30581152].
CD59 interacts with SRC (HPRD) [PMID 12219031]; SYNPO (IntAct/BioGRID) [PMID 26496610]; TBCK (IntAct/BioGRID) [PMID 32707033]; TEX101 (IntAct/BioGRID) [PMID 30097533]; TGOLN2 (BioGRID) [PMID 35696571]; TINAGL1 (IntAct/BioGRID) [PMID 26186194, 28514442, 33961781]; TMED10 (IntAct) [PMID 20427317]; TMED2 (IntAct) [PMID 20427317]; TMPRSS11B (IntAct/BioGRID) [PMID 28514442, 33961781]; TOMM5 (BioGRID) [PMID 31536960]; TRIM31 (BioGRID) [PMID 34650049]; TRIM37 (BioGRID) [PMID 33194618]; TRIM67 (BioGRID) [PMID 36215168]; UBE2A (IntAct/BioGRID) [PMID 26496610, 28031328]; VDAC3 (BioGRID) [PMID 31536960]; ZRANB1 (BioGRID) [PMID 35944360].